# Neurodevelopmental Disorder with Growth Retardation, Dysmorphic Facies, and Corpus Callosum Abnormalities

Organism: Rattus norvegicus
Source: Rat Genome Database disease ontology annotations
Evidence codes: ISO sequence orthology

An autosomal recessive neurodevelopmental disorder characterized by growth retardation, dysmorphic facies, and corpus callosum abnormalities, apparent from infancy. Caused by homozygous mutation in the FRA10AC1 gene on chromosome 10q23.

Genes annotated directly (1):
- Fra10ac1 (FRA10A associated CGG repeat 1): ISO from OMIM; ISO from ClinVar PMID:25741868

Identifier: DOID:9000628
Synonyms: NEDGFC
Parent terms: is a Facies; is a Neurodevelopmental Disorders; is a Growth Disorders
